Gene set: forebrain development
Species: Homo sapiens
Database: Harmonizome dataset GO Biological Process Annotations 2015
Description: The process whose specific outcome is the progression of the forebrain over time, from its formation to the mature structure. The forebrain is the anterior of the three primary divisions of the developing chordate brain or the corresponding part of the adult brain (in vertebrates, includes especially the cerebral hemispheres, the thalamus, and the hypothalamus and especially in higher vertebrates is the main control center for sensory and associative information processing, visceral functions, and voluntary motor functions). (Gene Ontology, GO_0030900)
Link: http://amigo.geneontology.org/amigo/term/GO:0030900
Set type: biological process

Genes (54):
APAF1, APLP1, APLP2, APP, ARHGAP35, ARID1A, ATRX, CCKAR, CHRD, CNP, DCLK1, DKK1, DLC1, DRAXIN, DYNC2H1, E2F1, FGFR3, FRS2, FYN, GNAO1, GSC, HTRA2, IKZF1, KDM2B, LRP2,
MAPK8IP3, MECOM, NDST1, NEUROG2, NEUROG3, NKX2-1, NOTCH1, NOTCH3, NR2F2, OTX2, PCDH9, POU3F1, PRKG1, PSEN2, SETD2, SHH, SMARCA4, SOX2, SRC, SSTR1, SSTR2, SSTR3, SSTR4, STIL, TOP2B,
TWSG1, VAX2, ZEB1, ZIC5
